# toll-like receptor TLR6:TLR2 signaling pathway

Organism: Rattus norvegicus
Source: Gene Ontology annotations
Aspect: biological process
Evidence codes: IEA electronic annotation; ISO sequence orthology

The series of molecular signals initiated by a ligand binding of a heterodimeric TLR6:TLR2 complex, followed by transmission of the signal by the activated receptor, and ending with the regulation of a downstream cellular process, e.g. transcription.

Genes annotated directly (4):
- Myd88 (MYD88, innate immune signal transduction adaptor): involved in, IEA; ISO
- Rela (RELA proto-oncogene, NF-kB subunit): involved in, ISO
- Tlr2 (toll-like receptor 2): involved in, ISO
- Tlr6 (toll-like receptor 6): involved in, IEA; ISO

Identifier: GO:0038124
Synonyms: TLR2:TLR6 signaling pathway; toll-like receptor TLR6:TLR2 signalling pathway
Parent terms: is a toll-like receptor signaling pathway
